# FOXF2 (forkhead box F2)

Organism: Homo sapiens
Source: ChEA3 tissue library, ovary
Content: genes co-expressed with the factor in samples of this tissue

Co-expressed genes (300):
CDA, FSTL3, MSH5-SAPCD1, MYDGF, C11orf86, FAM229A, HOXC11, C11orf91, BASP1, PPDPFL, HR, SERPINB6, PITX3, TGFBR3L, RPL23AP1, ADAT3, CD70, PDF, PGM5P4, SNAI1P1, CITED4, AMH, LOC440461, CTD-2139B15.1, SLC22A14,
RP11-404P21.9, SF3A2, TLX3, BSG, CH507-42P11.2, RCCD1, SAC3D1, GPX4, CISD3, SMOX, HCN2, CAVIN3, RP4-655L22.4, KIFC3, PSMC3IP, RP11-350O14.18, BHLHA9, RP11-411G2.1, MFSD12, BAG1, PRSS57, GNG11, RP11-573D15.1, LRRC26, PRTN3,
SIRT6, IMPA2, RP5-891H21.5, LSM7, HES4, SPMIP11, TROAP, TNFSF9, SAP30, FOXC2, ZFP57, ALPI, RP13-685P2.7, SLC38A9, AC005559.3, BLMH, PPP1R35, RP11-762B21.5, RP11-192H23.4, SLC3A2, F8A3, S100P, PCSK1N, WBP1LP2, MXD3,
NT5C, HMG20B, PAXX, FLYWCH2, CENPN, TNFRSF12A, PGP, RP11-403B2.3, TSR3, BHLHE23, FTSJ1, HOXC13, ADM5, NUDC, NPPA, IRX1P1, POLR2E, CRTAP, CA9, TRIR, NKX2-5, TIMM13, DYNC2I2, ZNF602P, CTU1,
PODXL2, PITX1, RP11-2C24.5, RPS15, ENDOG, DOHH, RP1-85D24.1, DAZAP1, ATP5F1D, CCDC85B, TMEM89, ABHD17A, MEX3D, WNT6, RP11-690C23.4, CENPH, PRDM12, CYP46A4P, CCDC137, RP11-577H5.1, LINC01556, TMPOP2, OXCT2, SYCE1L, PRR23A,
FUCA2, WDR54, PIERCE2, BIRC7, GAL, PRR25, NUDT2, SEMA3B, FOXF1, ANKRD13B, AC254788.1, BARHL1, SCAND1, MBD3, ADORA2B, RAET1G, DEPDC7, RNF103-CHMP3, RP11-434D2.10, C8orf58, AFG2B, KCNE5, PRPS1, PINX1, PRR22,
MZT2B, TWIST2, C15orf40, HOXA13, SAPCD2P4, EVX1, CSNK1G2, CHAC2, RP3-461F17.1, CLMB, NUP210P3, C1orf122, SMOC1, ZMYND19, CFAP119, RP11-250H24.2, ANKRD29, SPAG5, SHCBP1, RP1-215K18.4, EME1, MNX1, CIB1, LRFN4, RP11-7F17.1,
HPCAL1, RP11-21I4.3, MRM1, GLRX2, PCNPP1, ZNRF4, VKORC1, PBK, PFN1, RP11-274B21.3, PDXP, ITPKA, NCLN, BMP2, FEN1, RUSC2, CLMP, NICOL1, CHRNA9, IGFL1P1, SHB, KYAT1, ATAD3A, TSPO, IL20RB,
PITHD1, AGPS, DNLZ, SLF1, FDX2, PKMYT1, MRPL23, SPDYC, ELK1P1, UBALD1, LRP11, CDT1, ZDHHC7, YARS2, RASD2, GOLM1, RPL23P2, NPY4R2, HAGHL, RP11-1348G14.6, MAD2L2, SMS, RPS19BP1, RP11-565J7.1, SCT,
RP1-228P16.1, SLC7A5, PSMD3, RP11-498M14.2, SYDE1, PRC1, CRYBB3, COTL1, IFRD2, ZNF367, SAPCD1, AF131216.1, ZNRF2P1, CTD-2010I16.1, GMNN, NLE1, MAFG, RAET1E, HEY1, SNRPCP18, TRIP13, TPGS1, TKT, RP11-616M22.9, MCAT,
RNF126, GAS2L1P1, EIF5A, DPM2, NAA80, RP11-562I5.2, PKN3, NFKBIL1, ARHGEF18, DUT, GALR2, COMTD1, ANKRD9, GRAMD4P5, NDUFS6, LMNB2, TMED7-TICAM2, DKK1, BATF3, RP11-977G19.10, RALY, RP11-5A19.5, TRIM74, LDHA, EIF4EBP2P2,
TCP1, BUB1B, C1QL1, CDC25A, CAVIN1, BEGAIN, CTC-280C13.1, ATP1B3, UCN, ACADVL, AC004556.1, MMP17, TSPAN4, RP11-10I6.2, NUDT13, DOT1L, MCIDAS, GALR3, AC007325.4, TUBG1, RIOX1, RP11-521C10.1, MRPL12, THOP1, MSANTD3
